Organism: Candida albicans SC5314
Source: Gene Ontology annotations
Aspect: biological process
Evidence codes: IBA biological aspect of ancestor; IEA electronic annotation

Genes annotated directly (3):
- CPA1 (carbamoyl-phosphate synthase (glutamine-hydrolyzing)): acts upstream of or within, IEA
- NIT3 (putative hydrolase): involved in, IBA
- URA2 (bifunctional carbamoylphosphate synthetase/aspartate transcarbamylase): involved in, IBA

Further genes annotated to more specific terms (3):
- GDH3 (glutamate dehydrogenase (NADP(+)))
- GLN1 (glutamate--ammonia ligase)
- GLT1 (glutamate synthase (NADH))

GO term: L-glutamine metabolic process
The chemical reactions and pathways involving glutamine, 2-amino-4-carbamoylbutanoic acid.
Identifier: GO:0006541
Synonyms: glutamine metabolism
Parent terms: is a proteinogenic amino acid metabolic process
Child terms with annotated genes: ammonia assimilation cycle (3); L-glutamine biosynthetic process (1)
